E2F8 (E2F transcription factor 8)
Homo sapiens, ChEA3 tissue library, breast

Content: genes co-expressed with the factor in samples of this tissue

Co-expressed genes (300):
NCAPH, PLK4, GINS1, KIF23, RFC3, BUB1B, MSH2, MASTL, CENPN, RRM2, CENPA, ARHGAP11A, DEPDC1B, CENPO, BUB1, LMNB1, TPX2, HASPIN, MCM6, DLGAP5, H2AZ1, STIL, NUSAP1, RAD54L, KIF11,
CCNA2, PRC1, NCAPG2, MCM3, SKA3, RACGAP1, NIF3L1, ASF1B, CDCA5, TTK, MAD2L1, ERCC6L, CDK1, KIF15, KIF20A, AURKA, DNA2, GMNN, MTFR2, RMI1, KIF4A, CCNB2, CCNB1, CEP55, RAD54B,
CDC45, WDHD1, CDC25C, FANCI, PRIM1, KNSTRN, POLE2, FEN1, ZWINT, RAD51AP1, PRIM2, KIF18A, TUBA1B, CDCA8, BORA, FIGNL1, CENPQ, CENPI, MIS18A, RFWD3, UBE2T, MELK, SGO1, HJURP, TMPO,
CIP2A, PARP2, HMGB2, LRR1, NDC80, KIFC1, BLM, SMC2, MSH6, AURKB, KPNA2, CSE1L, CDC7, DTL, RFC4, UNG, MCM7, PLK1, PPIL1, TIMCC, MCM2, POLD3, CDCA3, SPAG5, HSPA14,
CDK2, TYMS, SAE1, UBE2C, SACK1D, KIF2C, NUP153, C4orf46, CKS1B, CKAP5, PARPBP, MRM2, SUV39H2, RRM1, FBXO5, CENPU, OIP5, MCM4, CPSF3, DSCC1, ORC1, WDR76, C5orf34, CKAP2, NEIL3,
CDKN3, RUMY2, NCAPG, TOPBP1, VRK1, NUP160, TICRR, HMGN2, PCNA, DEPDC1, DDIAS, CHAC2, RFC2, MKI67, DBF4, FOXM1, ACTL6A, SASS6, CCT5, TCF19, ANP32E, UBR7, EXO1, PSRC1, PRR11,
ENOPH1, PRPF4, DNAJC9, NUDCD1, NUF2, PDCL3, PAICS, MCMBP, POLE3, HYLS1, POLA1, DHX9, TDP1, EIF2S1, NUP205, RBL1, CSTF2, CCNF, TROAP, HAT1, CDC25A, LIN54, RAN, ESPL1, CDC23,
PRDX3, NANP, TK1, HNRNPR, TIMELESS, ILF2, H2AZ2, BRMS1L, NUP88, CEP85, MYBL2, DHFR, XRCC5, CKS2, RMI2, UHRF1, ZNF367, SLBP, CCNE2, MTHFD1, TOP2A, PRMT5, XRCC6, ATAD2, RAD18,
SUV39H1, NSD2, CDC20, SLC25A5, POC1A, RUMY4, FANCG, HSPD1, HMGB3, TUBA1C, IMMT, SPDL1, THAP10, DHFRP1, FANCC, PPAT, HDAC1, GAS2L3, RNASEH2A, NCAPD3, SEPHS1, PSMD12, PSMD10, XPO5, DCLRE1B,
ZNF887P, PPM1G, CHCHD3, CENPK, NEMP1, NUP54, MSL3B, CCT4, EZH2, TFAM, CKAP2L, STARD7, INCENP, GLO1, CACYBP, NUDT15, PSMA3, MAIP1, PIMREG, NDC1, BIRC5, FASTKD3, CDC123, USP39, ANLN,
DNMT3B, HNRNPA2B1, SMC4, PBK, SHCBP1, KIF22, POC5, MRPL19, HNRNPC, NOL11, CSTF3, BUB3, ERH, PSMD14, FANCD2, TAF5, CIT, SMIM13, EED, PSMC2, VBP1, ECT2, PPIH, GPN3, SMC3,
SENP1, HNRNPK, SUPT16H, TAF1B, DEK, SNRNP40, SKA2, SNRPC, PSMB5, HNRNPA1P16, DONSON, USP1, CHEK1, KIF14, NUP107, XRCC4, HNRNPAB, HPRT1, PCNPP1, GTF2A1, ATP5F1C, CNOT11, ATIC, TMEM97, SSRP1
